Organism: Homo sapiens
Source: miEAA, GO Annotations indirect mature

microRNAs (1):
hsa-miR-218-5p

microRNA set: extracellular matrix constituent secretion (GO:0070278)
